# meiotic sister chromatid cohesion

Organism: Nakaseomyces glabratus CBS 138
Source: Gene Ontology annotations
Aspect: biological process
Evidence codes: IEA electronic annotation

The cell cycle process in which sister chromatids of a replicated chromosome are joined along the entire length of the chromosome during meiosis.

Genes annotated directly (1):
- CAGL0F02959g: acts upstream of or within, IEA

Further genes annotated to more specific terms (5):
CAGL0J11638g CAGL0H06281g CAGL0F01397g PPH21 CAGL0I08899g

Identifier: GO:0051177
Parent terms: is a sister chromatid cohesion
Child terms with annotated genes: maintenance of meiotic sister chromatid cohesion (5); meiotic sister chromatid cohesion, centromeric (5)
